Organism: Homo sapiens
Source: Rat Genome Database disease ontology annotations
Evidence codes: IAGP association of genotype and phenotype

Genes annotated directly (1):
- FNIP1 (folliculin interacting protein 1): IAGP from ClinVar; IAGP from OMIM; IAGP from ClinVar PMID:25741868

Disease: immunodeficiency 93
A primary immunodeficiency disease that is characterized by onset of recurrent viral and bacterial infections, particularly with encapsulated bacteria, and hypertrophic cardiomyopathy in the first months or years of life and that has material basis in homozygous or compound heterozygous mutation in the FNIP1 gene on chromosome 5q31.
Identifier: DOID:0061063
Synonyms: IMD93; immunodeficiency 93 and hypertrophic cardiomyopathy
Parent terms: is a autosomal recessive disease; is a hypertrophic cardiomyopathy; is a primary immunodeficiency disease
